GO0032088 negative regulation of nf kappab transcription factor activity
Homo sapiens, miEAA, miRWalk GO mature

microRNAs (96):
hsa-miR-26b-5p, hsa-miR-146a-5p, hsa-miR-484, hsa-miR-26a-5p, hsa-miR-30b-5p, hsa-miR-30a-5p, hsa-miR-378a-5p, hsa-miR-135b-5p, hsa-miR-449a, hsa-miR-130a-3p, hsa-miR-130b-3p, hsa-miR-423-3p, hsa-let-7b-5p, hsa-miR-183-5p, hsa-miR-124-3p, hsa-miR-30c-5p, hsa-miR-182-5p, hsa-miR-98-5p, hsa-miR-181a-5p, hsa-miR-196b-3p, hsa-miR-128-3p, hsa-miR-615-3p, hsa-miR-34a-5p, hsa-miR-103a-3p, hsa-miR-137-3p,
hsa-miR-132-3p, hsa-miR-125b-5p, hsa-miR-155-5p, hsa-miR-122-5p, hsa-miR-21-5p, hsa-miR-181b-5p, hsa-miR-17-5p, hsa-miR-106a-5p, hsa-miR-18a-3p, hsa-miR-155-3p, hsa-miR-145-5p, hsa-miR-335-5p, hsa-miR-1226-3p, hsa-let-7c-5p, hsa-miR-93-5p, hsa-miR-338-3p, hsa-miR-199a-5p, hsa-miR-744-5p, hsa-miR-106b-3p, hsa-miR-342-3p, hsa-miR-296-3p, hsa-miR-10b-5p, hsa-miR-9-5p, hsa-miR-217-5p, hsa-miR-16-5p,
hsa-miR-374b-5p, hsa-miR-30e-3p, hsa-miR-24-3p, hsa-miR-214-3p, hsa-miR-423-5p, hsa-miR-877-3p, hsa-miR-935, hsa-miR-455-3p, hsa-miR-125a-5p, hsa-miR-324-5p, hsa-miR-31-5p, hsa-miR-216a-5p, hsa-let-7g-5p, hsa-miR-100-5p, hsa-miR-138-5p, hsa-miR-769-3p, hsa-miR-197-3p, hsa-miR-192-5p, hsa-miR-320a-3p, hsa-miR-92a-3p, hsa-miR-25-3p, hsa-miR-330-5p, hsa-miR-7-5p, hsa-miR-331-3p, hsa-miR-193b-3p,
hsa-miR-340-5p, hsa-miR-29a-3p, hsa-miR-99a-5p, hsa-miR-186-5p, hsa-miR-328-3p, hsa-miR-15b-5p, hsa-miR-449b-5p, hsa-miR-550a-3p, hsa-miR-222-3p, hsa-miR-324-3p, hsa-miR-93-3p, hsa-miR-146b-5p, hsa-miR-149-5p, hsa-mir-31, hsa-miR-107, hsa-miR-1-3p, hsa-miR-22-3p, hsa-miR-181c-5p, hsa-miR-215-5p, hsa-miR-106b-5p, hsa-miR-17-3p
